Organism: Homo sapiens
Source: Probes & Drugs

Targets (4):
- DUSP3 (dual specificity phosphatase 3): biochemical pActivity 5.17
- IMPA1 (inositol monophosphatase 1): biochemical pActivity 4.95
- PTPN7 (protein tyrosine phosphatase non-receptor type 7): biochemical pActivity 6.03
- THRB (thyroid hormone receptor beta): biochemical pActivity 6.9

Compound: PD226497
